# GO0016998 cell wall macromolecule catabolic process

Organism: Mus musculus
Source: miEAA, miRWalk GO mature

microRNAs (5):
- mmu-miR-136-5p
- mmu-miR-181a-5p
- mmu-miR-26a-5p
- mmu-miR-758-3p
- mmu-miR-34b-5p
